GO term: ABC-type glutathione S-conjugate transporter activity
Species: Homo sapiens
Database: Gene Ontology annotations
Description: Catalysis of the reaction: an S-substituted glutathione(in) + ATP + H2O = an S-substituted glutathione(out) + ADP + phosphate + H+.
Identifier: GO:0015431
Synonyms: ATP-dependent glutathione S-conjugate export pump; GS-X pump; MRP1/GS-X pump
Parent terms: is a ABC-type transporter activity; is a sulfur compound transmembrane transporter activity
Aspect: molecular function
Evidence codes: EXP inferred from experiment; IDA direct assay; IEA electronic annotation; IMP mutant phenotype; ISS sequence or structural similarity

Genes annotated directly (8):
- ABCC11 (ATP binding cassette subfamily C member 11): enables, IDA PMID:15537867; IEA
- ABCC2 (ATP binding cassette subfamily C member 2): enables, IMP PMID:10220572; EXP PMID:11500505; IEA
- ABCC10 (ATP binding cassette subfamily C member 10): enables, IDA PMID:23087055; IEA
- ABCC6 (ATP binding cassette subfamily C member 6): enables, IDA PMID:11880368; EXP PMID:12414644; IEA
- ABCC1 (ATP binding cassette subfamily C member 1 (ABCC1 blood group)): enables, IEA; ISS
- ABCC4 (ATP binding cassette subfamily C member 4 (PEL blood group)): enables, EXP PMID:11856762; IDA PMID:17959747; IEA
- RALBP1 (ralA binding protein 1): enables, EXP PMID:10924126; EXP PMID:11437348; EXP PMID:9548755; IEA
- ABCC3 (ATP binding cassette subfamily C member 3): enables, EXP PMID:11581266; IDA PMID:15083066; EXP PMID:9827529; IEA
